Organism: Homo sapiens
Source: Harmonizome dataset ChEA Transcription Factor Binding Site Profiles
Set type: transcription factor binding site profile
Association: gene-transcription factor binding site profile associations from low-throughput or high-throughput transcription factor functional studies
Measurement: association by data aggregation

Genes (1475):
VANGL1, SATB1, ACSS1, MGLL, NDUFAF6, CLTC, FBXO33, IRX2-DT, GSE1, LIPH, TRIO, SPRY4, NUDT12, USP10, NF2, CPEB1, GAPVD1, UMODL1, SBF2, ANXA9, PPARGC1B, BMPER, MYB, PRSS23, SHB,
ID4, TMSB10, PRPF18, ADGRL2, ENOX1, TES, THBS1, UBE2V1, NUFIP1, CYP1B1-AS1, OSGIN2, VXN, PELI1, C14orf132, PARN, TRAF3IP2, ERRFI1, CHN2, LOC285593, LRATD2, TSPYL5, RAB3IP, PPP1R13B, DMXL2, ME3,
GSDMC, ARHGEF26, SEC61B, MCTP2, NEAT1, NR3C1, ZNF213, AMOTL1, RGS18, NEUROD1, FREM2, DNMBP, FN1, ARL4A, TGIF1, SDK1, RAP1GAP2, CDK6, DUSP6, GSK3B, SOX9, CYRIB, PRR15, COL18A1, TAFA5,
GPR139, MBTPS1, PRL, MB21D2, FRMD4A, DRD1, SLC7A5, MYO1B, PIP4K2A, NPAS3, SYT10, PKIB, PDE6A, BMERB1, ID1, SLC1A4, KITLG, GRB10, CMSS1, GASK1B, TIAM1, FOXP1, CADPS2, VGLL4, SLC1A5,
ADRB1, LINC00173, FRMD6, MTSS1, SYCP2, UGCG, SPATS2L, MIR646HG, PUM2, PDGFA, PLXNA4, KL, KRT80, FBXW11, SRGAP3, KIF16B, EFNA5, TSC22D2, EFNA1, ARSG, EVL, TCF7L1, ARMC2, NFATC2, DOCK4,
ACTBL2, LOXL1, LTBP1, BASP1, DTD1, PDE8A, PRLR, LINC00313, ERGIC1, PTPRF, AFAP1, EHD4, CORO2A, PTPRC, GREB1L, SPATA13, TNRC6A, THRB, BZW2, COL22A1, RAI14, AOPEP, FAM110B, MDM4, ABHD2,
ZNF831, TNFRSF11B, PARD3B, PRKCA, CP, IQCJ, SH3RF2, SFMBT2, GUCA1A, TET2, HILPDA, ABCA12, PRKCH, C9orf50, PTGIS, GJA3, PLEKHA7, NCKAP5, ZNF184, EDN3, ITGB2, CD9, RORA, DUSP5, SV2B,
RHOB, GABBR2, SAMD12, JADE1, SLC4A7, ZFHX3, OSBPL10, AKAP6, SOX2, SNAI1, SLC25A36, SLCO3A1, NHSL1, TRPC7, SLC4A10, ELOVL2, ERMP1, MRTFB, SHANK2, LPP, GABRP, BCO1, OVOL2, PRKCE, SUGT1P1,
USP6NL, CYRIA, ETS2, NR5A2, GNA14, SYNDIG1, TEX26, SLC7A8, CDH18, SNX29, TRAPPC9, SKOR1, ZDHHC20, PPM1L, IER5, TRIB1, CEP350, TFPI, ESRRG, ATP9A, FGF10, ARHGAP10, IRS1, GULP1, JCAD,
COBLL1, TGM2, PCSK6, ST8SIA6, ENC1, EEPD1, RGS6, TSPAN5, SACK1A, CDH1, ALK, ADK, ODC1, FUT8, SH3BP5, XBP1, NFIB, FOSL2, INSIG1, KCNG1, NT5DC3, DIPK2A, TSPAN2, PRSS58, GRHL2,
PRRC2B, LFNG, NGF, TANGO6, ANKRD28, KIF5C, INSIG2, ARL4C, NRIP1, KAT2B, BCL2L1, RNASE12, LYPLAL1, LMX1B, MIOS, NYAP2, ARHGEF28, PPP1CB, KCNIP1, JAG1, RUNX1T1, GJA5, PXN, AHCYL2, STON2,
AREG, RIMS2, EHMT1, SIL1, SPTBN1, CXCR4, MFSD6, GALNTL6, ITGA6, MAPKAP1, ABCC3, TTLL11, RELL1, SLC38A2, LRATD1, SLC4A3, NBEA, ARL5B, PLEKHG1, NUCB2, HAS2-AS1, MIDEAS, DLG5, PDP1, HMCN1,
ZDHHC7, CCN5, LINC00051, CTTNBP2, PLCXD2, CCDC80, ATXN1, BMPR1B, TANC2, RND3, ROBO1, HOMER2, EEFSEC, CDH6, KLF10, DNAJB6, LRFN5, CMTM8, RAPGEF5, MAP3K3, BRINP2, ALCAM, ANG, UBE2E2, CHD1,
CNGB3, SH2D4B, IL6, SRSF1, ATP6V1G1, MYCNOS, TBC1D5, CBFA2T3, GPATCH2, EYA2, RAP1B, IPPK, ITGB6, LURAP1L, MLPH, TTC32, HGD, BRINP3, ZSWIM6, ANXA2, YWHAZ, EXT1, WDR72, ABHD17C, CHCHD6,
GLI3, TLR5, SCIN, MME, CDV3, EIF3H, DENND3, GNA12, PAK2, SYNE1, NFIL3, KALRN, TSC22D1, TNIK, PCGEM1, KCNC2, LUZP2, SLCO2A1, KCNK1, SRGAP1, C1D, DYSF, PITRM1, VTI1A, SMURF2,
NAIF1, PAM, RAD54B, NCEH1, ATIC, SPPL2A, ZNF462, CLSTN2, FSTL4, P2RY6, SUSD6, PPP3CA, FLT1, RMI2, ATP1A1-AS1, CD55, MTA3, TBPL2, TMEM126B, PALLD, GALNT7, PHLPP2, RAPGEF1, SPATA17, GEM,
COBL, HOMER1, SDC1, SLC22A15, WIPI1, RRP15, KCNK2, KIZ, CDH17, CAPN13, PKP4, MYO5C, PSD3, NMUR2, MPHOSPH6, EPM2A, ZBTB7C, BHLHE40, PSMG1, GLG1, PIK3R1, UACA, ST3GAL1, TOB1, NRCAM,
ATP8B4, NCAM2, SORCS1, NR4A3, LINC00593, CDKAL1, TMC1, WWP1, ALDOA, ERN1, RTKN2, CIBAR1, MEIS1, DEPTOR, MTDH, RAPH1, TSPAN15, DDC, KCNV1, SPIDR, SEMA4D, CALCOCO1, BCL7C, CLEC16A, DAPK2,
NCOA7, BAMBI, HJV, HAS2, PIEZO2, AP2S1, TMPRSS4, PTPRJ, CYP26B1, P2RY2, CCDC12, SEMA3D, PTPRK, ZNRF1, ABTB2, KLHDC4, EDN1, ISOC1, COL5A1, HCCAT5, THSD7B, ERCC4, BCL9L, FRMD4B, TEAD1,
RALGAPA2, QTGAL, NECAB1, ADGRL4, KCNMA1, CRISPLD2, RHOBTB3, TMEM38B, STT3B, ABCA8, SLC27A2, ATOSA, ACKR3, SERTAD2, TPCN2, RFC3, SOX4, TRIM27, MLIP, EFHD1, GSTM5P1, ARID2, VPS13B, S1PR3, PRR15L,
ASAP1, SLITRK1, SLC2A10, SLC45A4, CELSR2, CCDC85C, C1orf105, LOC553137, NAV2, DIRC3, OSBPL8, LEO1, HMGN4, CALM1, LYPD6, GRM4, PBX1, ACOXL, PKD1L2, EYS, DTNA, TMPRSS3, PDHA2, ITPR1, EXOC6B,
FLNB, TUFT1, MYC, ANKRD34C, ATXN7L1, LINC00111, FOXK1, CD180, ZBTB10, GFRA1, SPMIP3, ABAT, ZNF804B, ADRA2C, TLE1, CRIM1, PNKD, TXNRD1, DUSP10, TBC1D9, ZC3H13, PTPRN2, MYLK, NOVA1, LOC145837,
FBRSL1, ESYT2, WIPF1, ACTN4, ROPN1L, LITAF, PLEKHA5, NABP1, CETN3, MCF2L2, DMRT2, ADAM12, RHCG, LY6E-DT, STK3, HS1BP3, NPSR1, CHCHD3, USP12, IL6ST, SLC25A51P1, OR6S1, DKK1, LAMC1, OR7E156P,
IFNG, CACNG4, PAK4, TPD52L1, MEGF9, LRRC4C, ARHGAP5, METTL4, MAML2, RASEF, EGLN3, COL5A2, SLC22A23, SMAD3, ICA1, DAGLA, SSTR1, HEY1, BICDL1, P2RY1, ADAMTSL3, LINC00324, RPA3, DAAM1, TOP1,
CHST11, PLCB1, RETREG1, PLEKHA6, GLCCI1, EPHA3, HYDIN, RUNX2, ERBB4, AHR, TMTC2, ABLIM1, SLC40A1, PVT1, TMEM184A, FIGN, CADM1, OSR1, MEX3B, PLXDC2, TP63, ZNF706, FGFR2, ENTREP2, DCN,
AMIGO2, MLLT3, ATP11B, RBPMS, UBE2H, IQGAP2, SLC7A2, SPTSSA, HECW2, SGK1, LRIG3, SETBP1, SCHIP1, WDR70, ZNF703, HDGFL1, ZBBX, TOP6BL, TAFA2, OR4D9, CXADR, NHLH2, DOCK2, LDLRAD3, RGS3,
ADGRV1, CD47, DYRK2, SLC24A3, TGFBR2, BTBD9, KSR2, STK39, FOXG1, KRR1, CBLB, ARAP2, PACS1, SULF1, FBXO32, TSEN15, MAB21L3, CSMD3, CPA6, FLVCR2, AKNAD1, LMBR1, STPG2, MGAT4A, SPOPL,
EPB41L5, ATP6V1H, DENND1B, KTN1-AS1, ENPP2, NT5C2, H4C8, TGFB2, REXO1L2P, ANK3, TNP1, EIF3E, PLEC, CNBD1, CREB3L2, TMEM26, DAPL1, MED12L, LMNTD1, TPRG1, SHROOM3, CPQ, SULT2B1, AMOTL2, MAST4,
KIAA1217, HULC, GATA5, FHIT, MYO10, VAV2, SGCG, BCL6, ARHGAP24, SLC25A24, GNS, NRP1, OTOL1, LLGL2, XXYLT1, KLF4, USP7, CHLSN, TSNARE1, UNK, DNAJC5B, SOX13, EXOSC6, PLEKHG6, BAALC,
SPNS2, MLXIP, CPPED1, SACK1B, SLC1A2, TIPE3, DIP2B, ST8SIA4, AFF3, DAD1, MAL2, GATA3, MON2, TAF1B, EEIG1, BMP5, NRSN1, AGBL1, PABPC1, ZNF507, SLC44A1, SMARCA2, SEMA3C, IGFBP3, RIN2,
GLDN, SYT1, PAWR, HES1, TMEM74, LRCH1, ENO1, SMYD3, ZMYND11, STAT4, USP25, CCND1, N4BP3, PRDM16, SLC9A1, MAF, CAMK2G, GRAMD2B, TMEM64, ADGRB3, SPAG16, DTNB, PROSER2, SCG2, ASPH,
DHCR7, VAV3, MAPK6, SERINC5, SGMS1, MAP2, VTCN1, RAD51B, C1orf21, PFKFB3, BTN3A2, SLC45A1, KLHL38, JARID2, STIM2, S100A10, SUCNR1, TRPM7, HIVEP3, EFNB2, ACVR2A, CD96, SOWAHC, HIVEP2, LINC02915,
NDRG1, RBMS1, CALM2, PPARD, DKK2, NCALD, METRNL, FAM181B, ADCY5, SERP2, FOXN2, ZNF281, KRT18, HSBP1, ZNF536, ADAMTS17, IGF1R, PLA2G4A, GPR158, PIK3CB, RHPN2, MIPOL1, ITCH, RUNX1, SRPK2,
FZD7, SH3BP4, FGF12, CPLX2, ZEB1, ZMIZ1, SLC38A4, GSN, WWOX, ZNF704, ZNF767P, CTDSPL, GPR157, ZHX2, KRT7, CALML3, STC2, ATP1B1, TMED10, TJP1, SLC16A7, LIMA1, MRC2, MED13L, CCSER1,
UST, POU5F1B, ESD, PDE4D, STAG1, TRIM7, MAMDC2, MITF, LYZL1, SCMH1, GALNT10, ZNF804A, IRF2BPL, NACA4P, CEP112, EGFEM1P, ADGRG6, CHSY1, VAC14, TRAK1, STX3, CYB561, HSPB1, SMAD7, VASH1,
LRP11, BFSP2, CCSER2, PKP2, PRIM2, SCP2D1, PTPRQ, LINC01550, LINC02914, HM13, UBE2I, SLC9A4, PRDM1, BDH1, ID2, POR, ELL2, TPM1, RAD21, SMARCD2, FHIP1A, RAB9BP1, ELAPOR1, SNTB1, BPTF,
SDC2, SCNN1B, KCNJ3, SALL4, KLF5, CHD2, TFAP4, RRM2B, DIRAS2, PCDH10, MREG, NR4A2, ANO1, PRDM9, FSTL5, FAM178B, TLE3, INPP5A, S100A11, SLC39A11, PAPSS2, TSHZ3, SIAH2, FSIP1, PPP1R12B,
CSRP1, PLPP3, PLK2, SMPD3, PPL, UTRN, ASB7, NOS1AP, LSM3, ACTL7B, NSG2, ECI2, CCDC6, KAT6B, BCL9, KRT8, ZFP36L2, DAP, MIR1915HG, NPAS2, GRIK2, PTGFRN, SCAND3, RAB4A, HNMT,
PXDN, EVA1A, DNAJC1, TMX4, AUTS2, CEMIP, CRNN, PTPRG, PTK2, MERTK, ABCA1, TFAP2C, EMC2, OTUD7B, SYTL2, CDYL2, TNS3, ABCC5, GNAL, GARNL3, RAB11FIP4, ATP23, NTRK2, LIMCH1, PIK3C2G,
CA12, LRIG1, JAK1, KCNH7, LIPC, LRBA, TFAP2A, SYK, FOXL1, HMGA2, PITPNC1, CAPG, EPHA6, ANXA4, ST7L, JMY, SLC7A13, SLC25A21, ACP6, SOX6, ARNT, FRS2, TPBG, CMAHP, CACNA2D3,
THSD4, AGR2, CEBPB, SYPL1, RAP2B, SHH, TMEM94, GRHL1, RGS9, MIPEP, SH3PXD2B, EXOC4, CHD6, DOP1B, KCTD3, DAPK1, LINC00589, ATP2C2, KATNAL1, GALM, GALNTL5, HS3ST3A1, ADAMTS19, WDR89, CDH12,
RNF43, DTWD2, BTG1, ESRP1, PTDSS1, TM4SF1, LYZL2, TMEM245, RAG2, LINC02913, NXPH2, ACTN1, LIF, PIEZO1, HOXB1, FOS, CD109, CUX1, TP73, H2BC13, TMEM65, TP53INP1, CMIP, SP3, PLOD2,
SPTBN2, CAMTA1, CIBAR2, LINC00323, MAN1A1, KIF5B, SYNE2, MGP, SPIN1, CLMB, CITED4, MPDZ, EHF, MYO5A, PTH2R, MAFB, CTSL3P, HCRTR2, RERG, RGS1, NCOR2, TENM4, STAG3L4, CSNK1A1, CARD11,
ARHGEF10L, PPARG, GPD1L, ETNK2, TAMM41, OSGIN1, DLC1, POM121L12, CUEDC1, EVX1, KLF3, MYEOV, SYN3, PGR, COPS8, FBP1, CDH4, ESR1, SUCLG2, PRICKLE1, SPSB1, UBL3, MACROD2, NMD3, STRA6,
HK1, SNTB2, TPK1, USP3, DLGAP1, FAM241A, SSBP2, PTPN12, MAML3, NCMAP, TBX3, PGRMC2, MSX2, GNG7, MAP3K1, SLC30A8, AKAP13, BNC1, XPR1, ZNF609, VIT, BUB3, SPOCK1, YPEL2, DSP,
ANO6, EFEMP1, IQSEC1, KCNMB2, SPIRE2, TANK, PPP2CA, TMPO, TRIQK, MET, SLCO4C1, GTF2IRD1, NBN, QKI, MSI2, MAP3K13, RARRES1, LOC100130987, NEBL, CD93, PLEKHF2, DHX40, COL26A1, EPHA4, SPAG17,
ONECUT1, WWC1, LINC01588, CFTR, SVIL, RIPK2, NIBAN2, CAND1, FNDC3B, ARID5B, MALAT1, DGLUCY, SUCO, DSCAM, NR6A1, SDC4, UBE2G2, FBXO31, C8orf34, FSCB, TACR1, DNM3, NBPF4, CEP57L1, GREB1,
AGAP1, ELF1, OCLN, KCNH8, C1GALT1, ARRB1, NIBAN1, ANKH, PUS10, RDH10, INPP4A, ABLIM3, ACBD6, TMEM196, PDZK1, RPRM, RBMS3, IL22, CXCL12, B3GNT2, INPP4B, LHFPL2, OXR1, HS6ST1, PKP1,
NTRK3, SOCS2, OPRM1, RASSF3, DAB2, KYNU, DISC1, RYBP, ATP8A2, NOCT, GCNT1, LRP1B, SH3BGR, FAM20C, FAM43A, NSMCE2, SPTSSB, RTN4, MECOM, RNLS, SPATA31B1P, PARD3, MAD1L1, PODXL, TMCC3,
LINC01553, ASB13, ELF3, TANC1, HPSE2, AGR3, GBE1, BOD1, PITPNM2, MPPED2, IRF2BP2, NVL, WSB1, SLC6A6, SNRPE, SLC39A6, ZNF608, EMP2, HIPK2, PHF14, THADA, CHST12, SLC38A1, PHACTR3, HIF1A,
RPS29, RNF126P1, TLE4, TBCD, REEP3, GPD2, CAST, EMCN, MAL, AFF1, ZHX3, TTC39C, GADD45G, ADARB2, OTX2, ATL2, IKZF2, ITPK1, SEMA6A, VPS37C, HMG20A, GABPB1, CITED2, FOXA1, SEMA3E,
LDLRAD4, AKAP1, RFTN1, RAPGEF2, FRAS1, ACSBG1, NFE2L3, PHLDA1, WNK2, SEMA4B, DNAH5, CNKSR3, RNF144A, PKIA, MPP7, SLC9A8, RAD23B, MTUS1, ACSL3, KCNAB1, IGSF3, LINC01465, CTNND2, LOC152225, TRAM2,
SPRED2, ZNF710, GPR37L1, MYO1E, DIP2C, ELOVL5, KLHL25, VMP1, AXIN2, CCDC148, ULK1, TRPS1, IL1R1, NIPAL2, DIO3OS, EEIG2, CCDC88C, IGSF5, MARCKS, LINC00244, B4GALNT2, RAB10, STARD13, ZBTB38, ECE1,
LRP12, SLC11A2, OSBPL9, SIPA1L2, FRY, ANKRD46, LYPD6B, MAX, GNAQ, PTPN3, MTIF3, RREB1, MACF1, RGS7, SIDT1, MGST1, SLC9A2, SI, PDE8B, TMOD3, ARHGAP26, ATRNL1, PPM1H, AZIN1, CPNE4,
WDR75, PLPP1, NFASC, RAB3GAP2, ASAP2, SEMA3A, TM4SF18, PPP1R1C, ICOSLG, EMP1, FAM174B, CACNA1D, BTD, PTBP2, HEG1, RXRA, VEZF1, TBC1D8, IQGAP1, SLC30A5, CXXC5, CDH26, KLF6, PTPN1, CAPN5,
ODF1, ST3GAL5, ARHGAP17, CRYBG3, ANKRD55, PAQR5, CHD7, PERP, CEMIP2, AP1B1, CDC42EP3, AHNAK, NKPD1, ZC3H15, SCARB1, OSR2, OR1F1, APBB2, CTNNBL1, VDAC1, CLDN4, SLC25A25, TPD52, NSMCE1, RMST,
KLC1, LYN, UBR5, ANKRD11, POM121L2, MGMT, CALCR, CCDC83, DTWD1, CLMN, PLD1, NAALADL2, ADGRF1, EPB41L4B, NFIA, MYOF, MMP16, TWIST2, XYLT1, SNX31, RGS22, DCLK1, PFN2, CFAP418, TMCC1,
ZNRF2, NR2F2, LAPTM4A, VAT1L, MAGI3, LCORL, ENPP1, QSOX1, TTC7A, RAPGEF4, SETDB1, DSTN, ZFAT, SLITRK6, RNF19A, NTN4, FLJ42393, C2CD3, HNRNPA3, CPEB4, PLCB4, NEDD9, FOXJ3, DEPDC1B, AP4E1,
GLIS3, CDYL, BANK1, ANKRD50, KLF14, THEM4, LINC00052, ANKS1B, BCHE, MBNL1, TENT5C, CPT1A, UBC, ACP3, CALML5, SEC16B, SYBU, NUDCD1, CAMK1D, TERC, CLVS1, TPCN1, GRIP1, TBL1XR1, PIK3C2B

Set: ZNF217-24962896-MCF7-HUMAN
Study: PMID:24962896
